branched-chain amino acid catabolic process
Drosophila melanogaster, Gene Ontology annotations

The chemical reactions and pathways resulting in the breakdown of amino acids containing a branched carbon skeleton, comprising isoleucine, leucine and valine.

Identifier: GO:0009083
Synonyms: branched chain family amino acid breakdown; branched chain family amino acid catabolic process; branched chain family amino acid catabolism; branched chain family amino acid degradation
Parent terms: is a amino acid catabolic process; is a branched-chain amino acid metabolic process; is a carboxylic acid catabolic process
Child terms with annotated genes: L-isoleucine catabolic process (8); L-leucine catabolic process (10); L-valine catabolic process (9); branched-chain alpha-keto acid decarboxylation to branched-chain acyl-CoA (4)
Aspect: biological process
Evidence codes: IBA biological aspect of ancestor; IEA electronic annotation; IMP mutant phenotype; ISS sequence or structural similarity; NAS non-traceable author statement

Genes annotated directly (5):
- BckdhA (Branched chain keto acid dehydrogenase E1 subunit alpha): involved in, NAS PMID:38741935; ISS; IBA
- BckdhB (Branched chain keto acid dehydrogenase E1 subunit beta): involved in, NAS PMID:38741935; ISS; IBA
- CG5805 (uncharacterized protein): involved in, IEA
- Dbct (Dihydrolipoamide branched chain transacylase E2): involved in, IMP PMID:32680850; NAS PMID:38741935; IMP PMID:39255192
- Dld: involved in, NAS PMID:38741935

Complexes and other annotated entities (1):
- Mitochondrial 2-oxoisovalerate dehydrogenase complex: involved in, NAS PMID:38741935

Further genes annotated to more specific terms (13):
- Acat1 (Acetyl-CoA acetyltransferase 1)
- Bcat (Branched chain amino acid transaminase)
- CG15093 (uncharacterized protein)
- CG17896 (uncharacterized protein)
- CG3902 (uncharacterized protein)
- CG6638 (uncharacterized protein)
- CG8778 (uncharacterized protein)
- Echs1 (Enoyl-CoA hydratase, short chain 1)
- Hibch (3-hydroxyisobutyryl-CoA hydrolase)
- Hmgcl (3-Hydroxymethyl-3-methylglutaryl-CoA lyase)
- Mccc1 (Methylcrotonoyl-CoA carboxylase 1)
- Mccc2 (Methylcrotonoyl-CoA carboxylase 2)
- scu (scully)
